# APIP

Organism: Homo sapiens
Source: miEAA, NPInter mature

microRNAs (15):
hsa-miR-1305, hsa-miR-144-3p, hsa-miR-16-1-3p, hsa-miR-182-3p, hsa-miR-205-3p, hsa-miR-301a-3p, hsa-miR-3128, hsa-miR-4282, hsa-miR-513a-3p, hsa-miR-545-3p, hsa-miR-548p, hsa-miR-562, hsa-miR-579-3p, hsa-miR-664a-3p, hsa-miR-96-3p
